Organism: Homo sapiens
Source: miEAA, TransmiR Transcription factors precursor

microRNAs (36):
- hsa-mir-424
- hsa-mir-5196
- hsa-mir-4485
- hsa-mir-3183
- hsa-mir-3190
- hsa-mir-6878
- hsa-mir-4506
- hsa-mir-4539
- hsa-mir-6738
- hsa-mir-6859-3
- hsa-mir-4538
- hsa-mir-4645
- hsa-mir-4507
- hsa-mir-7845
- hsa-mir-2355
- hsa-mir-3648-2
- hsa-mir-5187
- hsa-mir-141
- hsa-mir-3613
- hsa-mir-146a
- hsa-mir-612
- hsa-mir-6853
- hsa-mir-4511
- hsa-mir-4537
- hsa-mir-3142
- hsa-mir-10396a
- hsa-mir-4640
- hsa-mir-200c
- hsa-mir-4437
- hsa-mir-503
- hsa-mir-12136
- hsa-mir-1302-10
- hsa-mir-3191
- hsa-mir-4425
- hsa-mir-619
- hsa-mir-4802

microRNA set: MEF2C
